# porphyria

Organism: Homo sapiens
Source: Alliance of Genome Resources disease annotations
Evidence codes: IAGP association of genotype and phenotype; IDA direct assay; IEA electronic annotation

An inherited metabolic disorder that involves certain enzymes in the heme bio-synthetic pathway resulting in the overproduction and accumulation of the porphyrins.

Associated genes (8):
- PPOX (protoporphyrinogen oxidase): implicated via orthology, IEA based on Ppox (Dme)
- UROD (uroporphyrinogen decarboxylase): marker via orthology, IEA based on Urod (Rno) | implicated via orthology, IEA based on Urod (Dme)
- EPO (erythropoietin): implicated, IDA PMID:17435269
- ALAS1 (5'-aminolevulinate synthase 1): marker via orthology, IEA based on Alas1 (Rno)
- ACO1 (aconitase 1): implicated via orthology, IEA based on Irp-1A (Dme)
- GBE1 (1,4-alpha-glucan branching enzyme 1): implicated via orthology, IEA based on Agbe (Dme)
- IREB2 (iron responsive element binding protein 2): implicated via orthology, IEA based on Irp-1A (Dme)
- HMBS (hydroxymethylbilane synthase): implicated, IAGP

Further genes annotated to more specific terms (12):
ABCG2, ALAD, ALAS2, CLPX, CPOX, CYP1A1, CYP1A2, FECH, G6PD, GSTM1, HFE, UROS

Identifier: DOID:13268
Synonyms: disorder of porphyrin and hem metabolism; disorder of porphyrin metabolism; hematoporphyria; porphyrias; porphyrin disorder; porphyrin disorders
Parent terms: is a inherited metabolic disorder
Child terms with annotated genes: cutaneous porphyria (3); acute porphyria (16); Hepatic Porphyrias (15)
